Organism: Bos taurus
Source: Gene Ontology annotations
Aspect: biological process
Evidence codes: IEA electronic annotation

Genes annotated directly (1):
- LAPTM5 (lysosomal protein transmembrane 5): involved in, IEA

GO term: negative regulation of autophagic cell death
Any process that stops, prevents or reduces the frequency, rate or extent of autophagic cell death.
Identifier: GO:1904093
Synonyms: down regulation of autophagic cell death; down regulation of programmed cell death by macroautophagy; down-regulation of autophagic cell death; down-regulation of programmed cell death by macroautophagy; downregulation of autophagic cell death; downregulation of programmed cell death by macroautophagy
Parent terms: is a negative regulation of programmed cell death; is a regulation of autophagic cell death
Regulates: negatively regulates autophagic cell death
